microRNA set: ZFX
Species: Homo sapiens
Database: miEAA, NPInter mature

microRNAs (19):
- hsa-miR-1270
- hsa-miR-1321
- hsa-miR-1324
- hsa-miR-142-3p
- hsa-miR-30c-1-3p
- hsa-miR-30c-2-3p
- hsa-miR-3153
- hsa-miR-3162-5p
- hsa-miR-3163
- hsa-miR-3175
- hsa-miR-3192-5p
- hsa-miR-326
- hsa-miR-330-3p
- hsa-miR-4270
- hsa-miR-4314
- hsa-miR-515-3p
- hsa-miR-519e-3p
- hsa-miR-613
- hsa-miR-620
